Organism: Xenopus laevis
Source: Xenbase phenotype annotations

Genes whose perturbation gives this phenotype (7):
- adam11.L (ADAM metallopeptidase domain 11 L homeolog): morpholino injection PMID:37766964
- hmgn1.L (high mobility group nucleosome binding domain 1 L homeolog): morpholino injection PMID:34478234
- hmgn1.S (high mobility group nucleosome binding domain 1 S homeolog): morpholino injection PMID:34478234
- cdh11.S (cadherin 11 S homeolog): morpholino injection PMID:32366678
- cdh11.L (cadherin 11 L homeolog): morpholino injection PMID:32366678
- adam11.S (ADAM metallopeptidase domain 11 S homeolog): morpholino injection PMID:37766964
- trio.L (trio Rho guanine nucleotide exchange factor L homeolog): morpholino injection PMID:32366678

Phenotype: decreased cell migration in branchial crest
A decreased occurrence of cell migration in branchial crest.
Identifier: XPO:0133383
